NONHSAG000481
Homo sapiens, miEAA, NPInter mature

microRNAs (2):
hsa-miR-149-3p hsa-miR-499a-3p
